Organism: Mus musculus
Source: Alliance of Genome Resources curated wild-type expression
Aspect: anatomical structure

Genes expressed here (1):
- Mstn (myostatin): (TS28, northern) PMID:9139826

Further genes annotated to more specific terms (1):
Pitx2

Structure: infrahyoid muscle
Identifier: EMAPA:19269
Synonyms: pre-tracheal muscle
Parent terms: is a pharynx skeletal muscle
Child terms with annotated genes: sternohyoid muscle (1)
